Set: HP_THIN_CLAVICLE
Species: Homo sapiens
Database: MSigDB 2026.2.Hs, Human Phenotype Ontology
Description: Thin clavicle. Abnormally reduced diameter (cross section) of the clavicles. [https://orcid.org/0000-0002-0736-9199]
Exact source: HP:0006645

Members (6):
- COL11A1 (collagen type XI alpha 1 chain)
- PCNT (pericentrin)
- ZMPSTE24 (zinc metallopeptidase STE24)
- LMNA (lamin A/C)
- TBCE (tubulin folding cofactor E)
- HHAT (hedgehog acyltransferase)
